Organism: Homo sapiens
Source: Enrichr library DisGeNET
Set type: genes associated with a disease
Resource: https://www.disgenet.org

Genes (279):
ABCB6, ACACA, ACKR3, ACTB, ACTR2, ACVR1, ACVR1B, ADCYAP1, ADM, AGT, AGTR1, AGTR2, ANGPTL4, APP, ARHGEF1, ATF4, ATRX, BAP1, BCL2, BIRC5, BMP7, BMS1, BNIP3, CALCA, CALCRL,
CAPN2, CASP8, CAT, CBS, CBX4, CCL5, CCND1, CD44, CDC42, CDKN1B, CDKN2A, CDKN2C, CHGA, CHGB, CHL1, CNR1, CNTN4, COMT, CPE, CREBBP, CRH, CRYGA, CRYGB, CRYGD, CUL2,
CXCL10, CXCL12, DBH, DCAF7, DCTN6, DDC, DDIT3, DGCR2, DMBT1, DNM1L, DOCK11, DRD2, DUSP1, EDNRA, EDNRB, EGF, EGLN1, EGLN2, EGLN3, ELOA, ELOB, EMP3, EPAS1, EPHB1, EPO,
EPOR, ERBB2, FARP1, FGF21, FH, FLT1, FN1, FNDC3A, FOXM1, FSIP1, GAL, GALR2, GAP43, GATA4, GCG, GCGR, GDE1, GDNF, GHRHR, GHRL, GNAS, GNRH1, GRN, GUSB, HCRTR1,
HIC1, HIF1A, HIVEP3, HNF1B, HRAS, HSD17B13, HSD17B7, HSP90AA1, HTC2, HTR4, HYLS1, IDH1, IDH2, IFI27, IFNG, IGF1, IGF1R, IGF2, IL1A, IL5, INHBE, INSR, KCNJ5, KDR, KIF1B,
KIT, KMT2D, KRT17, KRT6B, L1CAM, LGALS3, MAOA, MAOB, MAPK14, MAPK7, MAX, MCPH1, MDH2, MDM2, MEN1, MGMT, MIB1, MIR1225, MIR137, MIR15A, MIR183, MIR210, MIR382, MIR541, MIR765,
MIR96, MKI67, MLH1, MOS, MPG, MPZL2, MSH2, MT1A, MTOR, MXD1, MYC, MYCL, MYCN, MYO5B, NF1, NF2, NFE2L2, NGF, NPY, NR3C1, NRP1, NTF3, NTRK1, NTS, PCSK2,
PDC, PDYN, PENK, PHOX2B, PIK3CA, PIK3CB, PIK3CD, PIK3CG, PKD2, PKD2L1, PLAGL1, PMCH, PNMT, POMC, POTEF, POU4F1, PRDM2, PRKAR1A, PROM1, PSMD9, PTH, PTPRF, PTPRU, QPCT, RAB6A,
RAC1, RAF1, RAMP2, RASA1, RASSF1, RASSF5, RB1, RBP3, REG1A, REN, RET, RGS6, RICTOR, RPS6KB1, RPS6KB2, RPTOR, RWDD3, S100A12, SARDH, SCARB1, SCG2, SCTR, SDHA, SDHAF2, SDHAF3,
SDHB, SDHC, SDHD, SDS, SERPINH1, SETD2, SIM2, SLC18A2, SLC22A3, SLC25A3, SLC26A4, SLC6A2, SMAD2, SMUG1, SNAI1, SNAI2, SST, SSTR1, SSTR2, SSTR5, STAR, STAT3, STMN1, SYP, TERC,
TERT, TET1, TGFA, TGFB1, TGFBR1, TH, TICAM2, TMED7, TMED7-TICAM2, TMEM127, TNF, TNP1, TP53, TRPV1, TSC1, TTR, UCN3, UCP1, UTS2, UTS2R, VBP1, VEGFA, VHL, VIPR1, WNT7B,
ZACN, ZAN, ZHX2, ZNRD2

Gene set: Pheochromocytoma
